WNT ligand biogenesis and trafficking
Homo sapiens, Harmonizome dataset Reactome Pathways 2014

Link: http://www.reactome.org/PathwayBrowser/#/R-HSA-3238698
Set type: pathway

Genes (26):
- WNT16 (Wnt family member 16)
- WNT9A (Wnt family member 9A)
- WNT6 (Wnt family member 6)
- SNX3 (sorting nexin 3)
- WNT9B (Wnt family member 9B)
- WNT5A (Wnt family member 5A)
- WNT3A (Wnt family member 3A)
- VPS26A (VPS26 retromer complex component A)
- WNT8B (Wnt family member 8B)
- WNT10A (Wnt family member 10A)
- WNT1 (Wnt family member 1)
- VPS29 (VPS29 retromer complex component)
- VPS35 (VPS35 retromer complex component)
- WNT7B (Wnt family member 7B)
- WNT7A (Wnt family member 7A)
- WNT2B (Wnt family member 2B)
- PORCN (porcupine O-acyltransferase)
- WNT3 (Wnt family member 3)
- WNT10B (Wnt family member 10B)
- WLS (Wnt ligand secretion mediator)
- WNT11 (Wnt family member 11)
- TMED5 (transmembrane p24 trafficking protein 5)
- WNT8A (Wnt family member 8A)
- WNT5B (Wnt family member 5B)
- WNT4 (Wnt family member 4)
- WNT2 (Wnt family member 2)
